Organism: Caenorhabditis elegans
Source: WormEnrichr library GO Molecular Function GeneRIF
Set type: genes linked to the term through PubMed papers that mention both

Genes (16):
dop-1, dop-2, dop-3, dop-4, gcy-35, glr-1, grk-2, gsp-2, mel-28, nca-2, npr-1, npr-2, npr-9, srx-43, srx-44, unc-7

Set: G-protein coupled receptor activity (GO:0004930)
